Organism: Homo sapiens
Source: Harmonizome dataset HPO Gene-Disease Associations
Set type: phenotype
Association: gene-phenotype associations by mapping disease genes to disease phenotypes
Measurement: association by data aggregation

Genes (12):
ALX3 EFNB1 FGD1 LETM1 LRP2 MID1 NELFA NSD1 NSD2 SOS1 THOC6 ZC4H2

Set: high anterior hairline
Distance between the hairline (trichion) and the glabella (the most prominent point on the frontal bone above the root of the nose), in the midline, more than two SD above the mean. Alternatively, an apparently increased distance between the hairline and the glabella. (Human Phenotype Ontology, HP_0009890)
Link: http://compbio.charite.de/hpoweb/showterm?id=HP:0009890
